Organism: Homo sapiens
Source: TFLink, small-scale evidence

Targets (3):
- SFTPD (surfactant protein D): chromatin immunoprecipitation assay, inferred by curator [GTRD, TRED, TRRUST]; PMID 17202159, 29087512, 11912209, 27924024
- IL4 (interleukin 4): inferred by curator [TRED]; PMID 17202159
- HBB (hemoglobin subunit beta): inferred by curator [TRRUST]; PMID 29087512, 15833715

Transcription factor: CEBPG (CCAAT enhancer binding protein gamma)
